regulation of inflammatory response
Xenopus tropicalis, Gene Ontology annotations

Any process that modulates the frequency, rate or extent of the inflammatory response, the immediate defensive reaction (by vertebrate tissue) to infection or injury caused by chemical or physical agents.

Identifier: GO:0050727
Parent terms: is a regulation of defense response; is a regulation of response to external stimulus
Regulates: regulates inflammatory response
Child terms with annotated genes: regulation of inflammatory response to antigenic stimulus (1); negative regulation of inflammatory response (28); positive regulation of inflammatory response (3); regulation of inflammatory response to wounding (1); regulation of neuroinflammatory response (10)
Aspect: biological process
Evidence codes: IBA biological aspect of ancestor; IEA electronic annotation; ISS sequence or structural similarity

Genes annotated directly (2):
- gpsm3 (G protein signaling modulator 3): acts upstream of or within, IEA
- setd6 (SET domain containing 6): acts upstream of or within, ISS

Genes annotated directly: involved in, IBA (7):
- ggt1 (gamma-glutamyltransferase 1)
- ahsg (alpha-2-HS-glycoprotein)
- casp1 (caspase 1)
- spata2 (spermatogenesis associated 2)
- sbno2 (strawberry notch homolog 2)
- sema7a (semaphorin 7A (John Milton Hagen blood group))
- casp2 (caspase 2)

Further genes annotated to more specific terms (35):
nr1h5, cd200r1.3, ttc1, LOC105946696, setd4, LOC108645831, il22, macir, cd200r1, mkrn2, cst7, nr1h2, tnfaip6, nr1h4, il10, tnfaip8l2, pparg, LOC116408571, il16, aoah, LOC116408943, extl3, cd200r1.2, nlrc3, LOC116408942,
acod1lb, ppard, rora, ptger4, fndc4, otulin, ppara, acod1la, acod1, LOC116408944
